GO term: negative regulation of synaptic vesicle exocytosis
Species: Xenopus laevis
Database: Gene Ontology annotations
Description: Any process that stops, prevents or reduces the frequency, rate or extent of synaptic vesicle exocytosis.
Identifier: GO:2000301
Parent terms: is a negative regulation of regulated secretory pathway; is a regulation of synaptic vesicle exocytosis
Regulates: negatively regulates synaptic vesicle exocytosis
Aspect: biological process
Evidence codes: ISS sequence or structural similarity

Genes annotated directly (2):
- fmr1.L (fragile X messenger ribonucleoprotein 1 L homeolog): acts upstream of or within, ISS
- fmr1.S (fragile X messenger ribonucleoprotein 1 S homeolog): acts upstream of or within, ISS
